Gene set: TG(24:1(15Z)/20:3n6/22:2(13Z,16Z))
Species: Homo sapiens
Database: Harmonizome dataset HMDB Metabolites of Enzymes
Link: http://www.hmdb.ca/metabolites/HMDB52211
Set type: metabolite
Association: protein-metabolite associations by manual literature curation
Measurement: association by literature curation

Genes (34):
- CPT1A (carnitine palmitoyltransferase 1A)
- APOA1 (apolipoprotein A1)
- PNPLA4 (patatin like domain 4, phospholipase and triacylglycerol lipase)
- PNLIPRP2 (pancreatic lipase related protein 2 (gene/pseudogene))
- APOB (apolipoprotein B)
- MOGAT3 (monoacylglycerol O-acyltransferase 3)
- PLB1 (phospholipase B1)
- MTTP (microsomal triglyceride transfer protein)
- P4HB (prolyl 4-hydroxylase subunit beta)
- LIPA (lipase A, lysosomal acid type)
- APOA5 (apolipoprotein A5)
- LIPE (lipase E, hormone sensitive type)
- DGAT2 (diacylglycerol O-acyltransferase 2)
- LIPG (lipase G, endothelial type)
- CPT1B (carnitine palmitoyltransferase 1B)
- LIPC (lipase C, hepatic type)
- CES1 (carboxylesterase 1)
- MOGAT1 (monoacylglycerol O-acyltransferase 1)
- MGLL (monoglyceride lipase)
- PNPLA3 (patatin like domain 3, 1-acylglycerol-3-phosphate O-acyltransferase)
- SLC27A1 (solute carrier family 27 member 1)
- CPT2 (carnitine palmitoyltransferase 2)
- LPL (lipoprotein lipase)
- CETP (cholesteryl ester transfer protein)
- PNLIPRP1 (pancreatic lipase related protein 1)
- APOE (apolipoprotein E)
- LIPF (lipase F, gastric type)
- MOGAT2 (monoacylglycerol O-acyltransferase 2)
- APOC3 (apolipoprotein C3)
- CEL (carboxyl ester lipase)
- APOA4 (apolipoprotein A4)
- CD36 (CD36 molecule (CD36 blood group))
- PNLIP (pancreatic lipase)
- DGAT1 (diacylglycerol O-acyltransferase 1)
